PRICKLE3 (Homo sapiens): relations recorded in MSigDB transcription factor motif sets

PRICKLE3 has its expression controlled by FOXA1; LEF1; PAX2; SOX5; SP1; YY1.